# Childhood-onset Neurodegeneration with Ataxia, Tremor, Optic Atrophy, and Cognitive Decline

Organism: Rattus norvegicus
Source: Rat Genome Database disease ontology annotations
Evidence codes: ISO sequence orthology

An autosomal recessive progressive disorder with onset of symptoms in the first decade.

Genes annotated directly (1):
- Slc44a1 (solute carrier family 44 member 1): ISO from OMIM; ISO from ClinVar PMID:25741868

Identifier: DOID:9002043
Synonyms: CONATOC; SLC44A1-RELATED DISORDER
Parent terms: is a neurodegenerative disease; is a optic atrophy; is a Tremor; is a Ataxia
